microRNA set: unsaturated fatty acid biosynthetic process
Species: Homo sapiens
Database: miEAA, miRPathDB GO Biological process mature

microRNAs (3):
hsa-miR-146a-5p, hsa-miR-155-5p, hsa-miR-199a-5p
